Urea Cycle
Mus musculus, PathWhiz, Enrichment Map gene sets

Identifier: PW000162
Note: members projected from human orthologs

Genes (13):
- Otc (ornithine transcarbamylase)
- Gpt (glutamic pyruvic transaminase, soluble)
- Cps1 (carbamoyl-phosphate synthetase 1)
- Asl (argininosuccinate lyase)
- Slc25a12 (solute carrier family 25 (mitochondrial carrier, Aralar), member 12)
- Got2 (glutamatic-oxaloacetic transaminase 2, mitochondrial)
- Ass1 (argininosuccinate synthetase 1)
- Gls2 (glutaminase 2 (liver, mitochondrial))
- Slc25a15 (solute carrier family 25 (mitochondrial carrier ornithine transporter), member 15)
- Slc1a5 (solute carrier family 1 (neutral amino acid transporter), member 5)
- Arg1 (arginase, liver)
- Glud1 (glutamate dehydrogenase 1)
- Slc1a4 (solute carrier family 1 (glutamate/neutral amino acid transporter), member 4)
